Set: c4orf32
Species: Homo sapiens
Database: Harmonizome dataset GeneRIF Biological Term Annotations
Description: chromosome 4 open reading frame 32.  (NCBI Entrez Gene Database, 132720)
Set type: biological term
Association: gene-biological term associations from literature-supported statements describing functions of genes
Measurement: association by literature curation

Genes (8):
- CXCR4 (C-X-C motif chemokine receptor 4)
- FAM241A (family with sequence similarity 241 member A)
- FOXA2 (forkhead box A2)
- HHEX (hematopoietically expressed homeobox)
- NEUROG3 (neurogenin 3)
- RPL21P7 (ribosomal protein L21 pseudogene 7)
- TCF7L2 (transcription factor 7 like 2)
- THADA (THADA armadillo repeat containing)
